cut with septum between unequally sized nuclei
Schizosaccharomyces pombe, PomBase single-locus phenotype annotations

An inviable phenotype observed in the vegetative growth phase of the life cycle in which a cell undergoes septation despite abnormal mitotic sister chromatid separation, producing inviable daughter cells, and in which the septum forms so as to separate the nucleus into two unequal masses, each in one compartment.

Identifier: FYPO:0006692
Synonyms: cut with septum between unequally sized nuclei during vegetative growth; cut with unequally sized nuclei, one either side of septum; septation following abnormal mitotic sister chromatid segregation, with septum between unequally sized nuclei
Parent terms: is a cut

Genes whose perturbation gives this phenotype (2):
- pmt3 (small ubiquitin-like modifier pmt3): pmt3delta (deletion, microscopy) PMID:10567589
- bqt4 (integral nuclear inner membrane protein Bqt4): bqt4-IDR(364-413) (other, Overexpression, microscopy) PMID:38825008
